Gene set: regulation of transmembrane receptor protein serine/threonine kinase signaling pathway (GO:0090092)
Species: Drosophila melanogaster
Database: FlyEnrichr library GO Biological Process 2018
Set type: genes annotated to a Gene Ontology biological process

Genes (20):
- foxo (forkhead box, sub-group O)
- p38b (p38b MAP kinase)
- dally (division abnormally delayed)
- chico (chico)
- magu (magu)
- sog (short gastrulation)
- GluRIIA (Glutamate receptor IIA)
- for (foraging)
- cv-2 (crossveinless 2)
- Gyc76C (Guanylyl cyclase at 76C)
- GluRIID (Glutamate receptor IID)
- Lis-1 (Lissencephaly-1)
- tld (tolloid)
- GluRIIE (Glutamate receptor IIE)
- brk (brinker)
- tsg (twisted gastrulation)
- Neto (Neuropilin and tolloid-like)
- kek5 (kekkon 5)
- GluRIIB (Glutamate receptor IIB)
- GluRIIC (Glutamate receptor IIC)
